Compound: BRIVUDINE
Species: Homo sapiens
Database: Probes & Drugs

Targets (8):
- TK1 (thymidine kinase 1): inhibitor; biochemical pActivity 7.0
- NPSR1 (neuropeptide S receptor 1): biochemical pActivity 4.6
- RPL23A (ribosomal protein L23a): biochemical pActivity 4.49
- BLM (BLM RecQ like helicase): biochemical pActivity 4.6
- DNAPOL: inhibitor
- PMP22 (peripheral myelin protein 22): biochemical pActivity 4.07
- TKT (transketolase): biochemical pActivity 6.62
- TK2 (thymidine kinase 2): substrate
